Cell type: goblet cell of epithelium of lobar bronchus, lung
Species: Homo sapiens
Database: Human Reference Atlas ASCT+B tables
Located in: lobar bronchial epithelium
Organ: lung

Gene markers (10):
- AGR2 (anterior gradient 2, protein disulphide isomerase family member)
- CDH1 (cadherin 1)
- ELF3 (E74 like ETS transcription factor 3)
- EPCAM (epithelial cell adhesion molecule)
- FXYD3 (FXYD domain containing ion transport regulator 3)
- MUC5AC (mucin 5AC, oligomeric mucus/gel-forming)
- MUC5B (mucin 5B, oligomeric mucus/gel-forming)
- SPDEF (SAM pointed domain containing ETS transcription factor)
- TFF2 (trefoil factor 2)
- TSPAN1 (tetraspanin 1)

Protein markers (4):
- AGR2 (anterior gradient 2, protein disulphide isomerase family member)
- PCDH7 (protocadherin 7)
- SLC4A11 (solute carrier family 4 member 11)
- MUC5AC (mucin 5AC, oligomeric mucus/gel-forming)
